Organism: Mus musculus
Source: TISSUES (Jensen lab), knowledge channel; confidence from 1 to 5
Aspect: BrendaTissueOBO

Genes annotated directly: confidence 4, UniProtKB-RC (6):
- Pate14 (prostate and testis expressed 14)
- Tspan13 (tetraspanin 13)
- Pate4 (prostate and testis expressed 4)
- Ceacam10 (CEA cell adhesion molecule 10)
- Svs4
- Ints11 (integrator complex subunit 11)

Term: seminal vesicle
Either of a pair of glandular pouches that lie one on either side of the male reproductive tract and in the human male secrete a sugar- and protein-containing fluid into the ejaculatory duct.
Identifier: BTO:0001234
Parent terms: is a internal male genital organ
